Ulnar deviation of hand
Homo sapiens, Enrichr library DisGeNET

Set type: genes associated with a disease
Resource: https://www.disgenet.org

Genes (13):
ADGRG6, ALG9, CILK1, COMP, DOK7, LBR, MAFB, MAP3K7, MUSK, PAX3, PEX1, RAPSN, RBM28
